Organism: Mus musculus
Source: Enrichr library KOMP2 Mouse Phenotypes 2022
Set type: genes associated with a phenotype
Resource: https://www.mousephenotype.org/

Genes (116):
Rnaseh2a Il10ra Pfn1 Lrrc15 Pnmt Lmna Abcd3 Acbd5 Lmod3 Pstpip2 Usp15 Cyp17a1 Hbs1l Acoxl Klhl32 Fastk Popdc1 Vapb Bola2 Tmem116 Tpo Ctif Thra Tgfb1i1 Ush1c
Pdp1 Mustn1 Tuft1 Bmp10 Stx16 Pdlim4 Hnrnpc Oxr1 Arhgap17 Gpbp1 Adgra1 Krt8 Odad1 Stmn4 Fbxo30 Slc1a4 Fam135a Ahnak Pitpnc1 Atp1a3 Pskh1 Tgm6 Peli1 Mtnr1b Sytl4
Syce1 Dennd5b Ptprd Slitrk1 Ifnar1 Duoxa2 Osbpl11 Naa10 Atp13a3 Notch3 Atp8b1 Inmt Rnf10 Cyp27a1 Pdpr Phf8 Camk2b Tmprss2 Dnajc30 Il2ra Wdr11 Focad Fads1 Spice1 Rab11a
Gal3st1 Dspp Mgme1 Rbl1 Ccl26 Afap1l2 Rtbdn Dcun1d3 Bscl2 Prg4 Ap2a1 Prmt9 Sdc1 Slc29a1 Cops7a Cibar1 Rabgap1 Cxcr2 Mpdz Sik3 Dact3 Rbpj Clcnkb Zer1 Aasdhppt
Adra2a Hoxa2 Trim37 Slc25a4 Septin5 Abhd14a Fam163a Dpp4 Cdc20 Tg Baat Setx Timm22 Abhd17a Me1 Nfat5

Gene set: Improved Glucose Tolerance (MP:0005292)
